Disease: Pancreatic Diseases
Species: Homo sapiens
Database: DisGeNET, curated associations
UMLS: C0030286
Class: Disease or Syndrome

Associated genes (6):
- AGER (advanced glycosylation end-product specific receptor): score 0.30; CTD; 1 papers
- ALB (albumin): score 0.30; CTD; 1 papers
- HMOX1 (heme oxygenase 1): score 0.30; CTD; 1 papers
- LEPR (leptin receptor): score 0.30; CTD; 1 papers
- POMC (proopiomelanocortin): score 0.30; CTD; 1 papers
- SPP1 (secreted phosphoprotein 1): score 0.30; CTD; 1 papers
